# Fezf1 (Fez family zinc finger 1)

Organism: Mus musculus
Source: DoRothEA, low-confidence levels D and E
Confidence scale: A (highest, curated) to E (lowest, predicted from motifs or co-expression)

Confidence E, positive mode of regulation (461):
Ergic1, Gtse1, Zfy1, Pmvk, Itgb5, Ccdc68, Inava, Tcf4, Gnl1, Dennd5a, Nusap1, Nsd1, Slc1a5, Rasl11a, Sertad4, Zfp385b, Hmgn1, Comtd1, Ikzf3, Defa32, Mageb18, Hectd1, Ndrg1, Tead4, Ppp5c,
Amh, Setd2, Sparc, Dctn5, Vps36, Fbxo32, Pole, Retreg1, Defa23, Tes, Chac2, Arxes1, Neurod4, Lemd3, Cd53, Dym, Hs3st5, Tjap1, Set, Acp7, Zfp953, Fam131b, U2af1l4, Mapkbp1, Pgrmc1,
Fto, Camta2, Rbm33, Lep, Slc10a7, Pja1, Zfp638, Ano4, Pfkfb2, Mst1r, Adamts13, Commd1b, Pdap1, Dot1l, Cst9, Atp5if1, Ttc23l, Defa5, Smyd4, Psmb8, Ssty2, Spin2d, Cldn2, Blm, Igflr1,
Dcbld2, Slc47a1, Higd1a, Pxn, Unc5d, Mgat4c, Lrcol1, Tmcc1, Hif3a, Defa36, Ang4, Commd1, Aopep, Map2k2, Ttf1, Lurap1, Acsbg2, Arxes2, Flnb, Ogfod2, Slc28a1, Wdr5, Defa17, Or8h8, Ptprn,
H2bc14, Diablo, Mov10, Anks4b, Defa20, Nfu1, Greb1, Dnal1, Siglece, Cd36, Thap3, Cstdc2, Tbce, Srcap, Shh, Zfp457, Trpd52l3, Fbp1, Fpgs, Sphkap, Defa37, Eif3h, Rapgef4, Mettl4, Gem,
Spin2g, Mad2l1bp, Galnt15, Mfsd2b, Aldoart2, Nrep, Pecam1, Tmem260, Usp44, Cflar, Cdkn1a, Bbs4, Cobl, Aldoa, Isca1, Eea1, Bfsp1, Wdr83, Dynlt5, Tjp1, Nts, Ang6, Dchs1, Hspa4, Defa35,
Gtf3c4, Sec16b, Nrip2, Wdr55, Mbnl1, Psenen, Irf4, Fkbp9, Filip1, Ddhd1, Cab39l, Lrrc20, Mx1, Thpo, Defa40, Eloa, Cd2bp2, Mapda, Bbs12, Cdhr1, Myzap, Svil, Rgs5, Tpm2, Noa1,
Tmem115, Ms4a6c, Tnfaip1, Ptpn1, Cylc1, Cmtm5, Defa31, Ackr2, Defa28, Kcnip4, Vopp1, Armh4, AK157302, Plin5, Defa41, Ms4a6b, Defa3, Cblb, Cldn14, Abcg1, Cpap, Amz1, Tmigd3, Cyp2f2, Maged2,
Hnrnpu, Gkap1, Ehd1, Fhdc1, Ubr4, Slc35h1, 4933427D14Rik, Dtx2, Or8h9, Palld, Esrp1, Csrp1, Ppp2r2d, Kifap3, Cd59b, Mid2, Dnajc12, Tsga10, Taf9b, Hdac6, Barhl2, Nsun6, Defa21, Nelfcd, Trp53bp1,
Itfg2, Trp53, Tnks, Aldoart1, Snx21, Ehf, Defa42, Defa2, Arhgap29, Smap2, Atg9b, Il16, Ccdc187, Rnase4, Pkib, Mios, Clu, Fgd1, Myoz1, Zfy2, Ralyl, Retsat, Hs6st3, Arhgap9, 2310022A10Rik,
Uba5, Sulf1, Ssty1, Mogs, Alk, Spdl1, Palb2, Cpeb1, Esyt2, Grsf1, Ttc39a, Commd3, Atrip, Zbtb20, Lin37, Marchf6, Stam, Defa26, Rnf26, Or5p80, Epha4, Ghr, Dstyk, Ndor1, Smpx,
Prepl, Wnk1, Rccd1, Defa29, Clp1, Slc22a6, Pi4kb, Naa38, Nap1l5, Utp4, Slc37a4, Ang, Neil2, Cdhr5, Top1mt, Mx2, Lrg1, Cd5, AY761185, Cep83, Ppfibp1, Ang5, Defa43, Epcip, Tfap2a,
Map2k5, Casp12, Nrg3, Fubp1, Tctn3, Dkk2, Defa24, Ms4a6d, Adam32, Osbpl5, Styxl1, Sema3d, Pdcd4, Usp16, Slc6a4, Emg1, Nck2, Atr, Smad7, Npas1, Lrba, Ackr5, Tsku, Slit2, BC016579,
Kif1a, Chmp7, Defa38, Ppip5k2, Cd59a, Gnb5, Ppp1r12b, Ankrd31, Mei1, Ebf4, Hdac9, Itgal, Camk2g, Eif4e3, Sdad1, 2610028H24Rik, Lpar1, Golm1, Zfp595, Limch1, Txlna, Cntnap2, Slc16a7, Mitd1, Pea15a,
Ddx31, Cmip, Tnfsfm13, Rab3c, Cul9, Smyd3, Spin2f, Eomes, Bmi1, Hsd17b4, Cdkl3, Defa33, Lenep, Selenop, Adora3, Birc7, Phldb1, Abi2, Pdzd4, Defa34, Myt1, Pde6g, Kif3a, Mdfic, Cdon,
Or8h7, Slain1, Snx11, Bcor, Hnrnpl, Dock5, Gjb4, Itih1, Defa22, Bspry, Ido2, Mtbp, Fcrl5, Rangap1, Fn1, Defa25, Fcho2, Tnni2, Batf2, Tmem252, Or5p57, Defa30, Rere, Spin2e, Tnfsf12,
Nsun4, Nkd1, Zfp738, Myef2, Dmrta1, Wnt2, Plppr1, Chaf1a, Baz2b, Acsl1, Or8h10, Stat5a, Defa39, Agrp, Zfp202, Fermt2, Reck, Ang2, R3hdm1, Fndc9, Nol6, Or51i2, Cnrip1, Efr3a, Timm13,
Map3k2, Ptpn4, Mad2l1, Shisa6, Mylk2, Cops7b, Zic4, Itsn1, Pak1, Gfer, Plcb1, Cd83, Klrd1, Ankrd1, Glud1, Or2t1, Ar, Sdf4, Brd2, Son, Zranb3, Hbs1l, Bmal2, Hsf2, Telo2,
Tmem139, Pla2g2a, Cfap299, Defa27, Sec13, Celf2, Dip2a, Gga1, Pars2, Aptx, Pde4d
